cytoplasmic exosome (RNase complex) (GO:0000177)
Homo sapiens, miEAA, GO Annotations indirect mature

microRNAs (256):
hsa-miR-1-3p, hsa-miR-100-5p, hsa-miR-103a-3p, hsa-miR-106a-5p, hsa-miR-106b-5p, hsa-miR-10a-5p, hsa-miR-10b-5p, hsa-miR-1207-5p, hsa-miR-1236-3p, hsa-miR-1238-5p, hsa-miR-124-3p, hsa-miR-1245a, hsa-miR-1257, hsa-miR-1262, hsa-miR-1271-3p, hsa-miR-1271-5p, hsa-miR-1273h-5p, hsa-miR-1276, hsa-miR-1281, hsa-miR-1285-3p, hsa-miR-129-5p, hsa-miR-1304-3p, hsa-miR-1307-3p, hsa-miR-1343-3p, hsa-miR-1343-5p,
hsa-miR-136-5p, hsa-miR-149-3p, hsa-miR-150-5p, hsa-miR-155-5p, hsa-miR-16-5p, hsa-miR-17-5p, hsa-miR-182-5p, hsa-miR-1827, hsa-miR-186-3p, hsa-miR-18a-3p, hsa-miR-1910-3p, hsa-miR-192-5p, hsa-miR-193b-3p, hsa-miR-193b-5p, hsa-miR-194-3p, hsa-miR-196a-3p, hsa-miR-1976, hsa-miR-206, hsa-miR-20a-5p, hsa-miR-20b-5p, hsa-miR-214-5p, hsa-miR-215-5p, hsa-miR-219b-3p, hsa-miR-222-3p, hsa-miR-24-3p,
hsa-miR-26b-5p, hsa-miR-302a-3p, hsa-miR-302b-3p, hsa-miR-302c-3p, hsa-miR-302d-3p, hsa-miR-302e, hsa-miR-302f, hsa-miR-30a-3p, hsa-miR-30a-5p, hsa-miR-30b-3p, hsa-miR-30c-1-3p, hsa-miR-30c-2-3p, hsa-miR-30c-5p, hsa-miR-31-5p, hsa-miR-3130-3p, hsa-miR-3146, hsa-miR-3150a-3p, hsa-miR-3163, hsa-miR-3170, hsa-miR-3174, hsa-miR-3175, hsa-miR-3187-5p, hsa-miR-3188, hsa-miR-3190-3p, hsa-miR-331-3p,
hsa-miR-339-5p, hsa-miR-340-3p, hsa-miR-342-3p, hsa-miR-3611, hsa-miR-3675-3p, hsa-miR-3689a-3p, hsa-miR-3689b-3p, hsa-miR-3689c, hsa-miR-371a-5p, hsa-miR-371b-5p, hsa-miR-372-3p, hsa-miR-372-5p, hsa-miR-373-3p, hsa-miR-373-5p, hsa-miR-374c-3p, hsa-miR-378g, hsa-miR-382-5p, hsa-miR-383-3p, hsa-miR-3929, hsa-miR-3976, hsa-miR-423-5p, hsa-miR-4252, hsa-miR-4266, hsa-miR-4284, hsa-miR-4312,
hsa-miR-4320, hsa-miR-4421, hsa-miR-4433a-3p, hsa-miR-4437, hsa-miR-4438, hsa-miR-4466, hsa-miR-4478, hsa-miR-4480, hsa-miR-4481, hsa-miR-4485-5p, hsa-miR-450a-5p, hsa-miR-4524a-3p, hsa-miR-4534, hsa-miR-4537, hsa-miR-455-3p, hsa-miR-4638-5p, hsa-miR-4645-3p, hsa-miR-4649-3p, hsa-miR-4674, hsa-miR-4684-5p, hsa-miR-4695-3p, hsa-miR-4698, hsa-miR-4701-3p, hsa-miR-4707-3p, hsa-miR-4717-3p,
hsa-miR-4725-5p, hsa-miR-4728-5p, hsa-miR-4731-5p, hsa-miR-4736, hsa-miR-4738-3p, hsa-miR-4745-5p, hsa-miR-4758-5p, hsa-miR-4763-3p, hsa-miR-4765, hsa-miR-4768-3p, hsa-miR-4772-3p, hsa-miR-4779, hsa-miR-4786-5p, hsa-miR-4797-5p, hsa-miR-483-3p, hsa-miR-484, hsa-miR-485-5p, hsa-miR-491-5p, hsa-miR-5004-5p, hsa-miR-508-5p, hsa-miR-512-3p, hsa-miR-515-5p, hsa-miR-5189-5p, hsa-miR-5193, hsa-miR-519d-3p,
hsa-miR-519e-5p, hsa-miR-520a-3p, hsa-miR-520b-3p, hsa-miR-520c-3p, hsa-miR-520d-3p, hsa-miR-520e-3p, hsa-miR-520g-3p, hsa-miR-520h, hsa-miR-526b-3p, hsa-miR-541-5p, hsa-miR-542-3p, hsa-miR-548as-3p, hsa-miR-548c-3p, hsa-miR-550a-3-5p, hsa-miR-550a-5p, hsa-miR-5586-3p, hsa-miR-5589-5p, hsa-miR-564, hsa-miR-5690, hsa-miR-5692a, hsa-miR-5693, hsa-miR-5699-3p, hsa-miR-599, hsa-miR-6070, hsa-miR-6077,
hsa-miR-612, hsa-miR-6128, hsa-miR-613, hsa-miR-616-5p, hsa-miR-640, hsa-miR-6499-3p, hsa-miR-6511a-5p, hsa-miR-6512-3p, hsa-miR-6514-3p, hsa-miR-6514-5p, hsa-miR-6516-5p, hsa-miR-652-5p, hsa-miR-661, hsa-miR-665, hsa-miR-671-3p, hsa-miR-6720-5p, hsa-miR-6736-5p, hsa-miR-6741-3p, hsa-miR-6742-3p, hsa-miR-6746-5p, hsa-miR-6749-3p, hsa-miR-675-5p, hsa-miR-6758-5p, hsa-miR-6763-5p, hsa-miR-6767-3p,
hsa-miR-6771-3p, hsa-miR-6771-5p, hsa-miR-6776-5p, hsa-miR-6779-5p, hsa-miR-6780a-5p, hsa-miR-6783-3p, hsa-miR-6785-5p, hsa-miR-6787-3p, hsa-miR-6788-5p, hsa-miR-6791-3p, hsa-miR-6799-5p, hsa-miR-6801-5p, hsa-miR-6807-5p, hsa-miR-6811-3p, hsa-miR-6823-5p, hsa-miR-6825-5p, hsa-miR-6827-3p, hsa-miR-6829-3p, hsa-miR-6849-3p, hsa-miR-6852-5p, hsa-miR-6855-5p, hsa-miR-6856-5p, hsa-miR-6860, hsa-miR-6881-3p, hsa-miR-6883-5p,
hsa-miR-6884-5p, hsa-miR-6890-3p, hsa-miR-7-5p, hsa-miR-7106-5p, hsa-miR-7150, hsa-miR-7151-3p, hsa-miR-7154-3p, hsa-miR-7155-5p, hsa-miR-7160-5p, hsa-miR-759, hsa-miR-766-3p, hsa-miR-767-5p, hsa-miR-769-5p, hsa-miR-7705, hsa-miR-7977, hsa-miR-802, hsa-miR-8079, hsa-miR-8082, hsa-miR-8485, hsa-miR-877-3p, hsa-miR-887-5p, hsa-miR-889-3p, hsa-miR-890, hsa-miR-891a-3p, hsa-miR-92a-2-5p,
hsa-miR-92a-3p, hsa-miR-93-5p, hsa-miR-939-3p, hsa-miR-939-5p, hsa-miR-942-3p, hsa-miR-96-5p
